Organism: Homo sapiens
Source: Enrichr library Rare Diseases GeneRIF ARCHS4 Predictions
Set type: genes associated with a disease
Resource: https://www.ncbi.nlm.nih.gov/gene/about-generif

Genes (200):
TAOK2, FBXL19, SBF1, SURF4, BAG6, NOMO1, ESYT2, CIC, CALR, EIF4G1, DVL3, CNOT3, TLN1, TPD52L2, SMPD4, PKM, HNRNPUL1, GPR107, GANAB, UBR4, LRRC59, MCM3AP, PRRC2A, REXO1, SMARCD2,
MINK1, SLC39A7, CENPB, NUCB1, NDST1, SKI, PRRC2B, DNM2, TMEM259, VCP, RAD23B, P4HB, RRBP1, PPP6R1, CMTR1, ARFGAP1, KHSRP, SRRT, PTBP1, HIRA, MYH9, CERS2, FUS, ACIN1, PRR12,
SNRNP200, PTPA, UPF1, MAPKAPK2, SDF4, NFE2L1, PIEZO1, CDC42BPB, RCC2, TRIM28, SMG5, HTT, DLST, EIF4H, KDM2A, DIAPH1, ATXN7L3, LASP1, BCL9L, SKIC2, CLPTM1, NOP9, TRRAP, SRCAP, TMEM63B,
PHRF1, GNB2, RUSF1, NCOR2, ATXN2L, U2AF2, DDB1, CNOT1, TGOLN2, CSNK1G2, SLC4A2, SEPTIN9, XAB2, GLYR1, IGF2R, TRAPPC10, ACTN4, GTF3C1, PRPF19, DHX38, PRPF8, PLXNB2, CPSF7, KDM5C, HDGF,
WDR1, RAB35, ANAPC2, ADAR, TCF20, LDB1, BLTP2, VEGFA, NEURL4, EEF2, ERF, SND1, COL18A1, PLCB3, UBTF, HDLBP, HUWE1, PSMD3, LENG8, INTS1, KHNYN, GAK, VARS1, USP19, GCN1,
CNOT12, TFE3, POLR2A, BSG, SENP3, TBC1D9B, DCAF15, ERGIC1, HYOU1, HNRNPL, SZRD1, PRKCSH, MBTPS1, SYMPK, HDAC7, INPPL1, DIDO1, EIF3B, SREBF2, TM9SF4, ABL1, SUPT6H, ABCC1, PLCG1, ZC3H7B,
APH1A, NUMA1, USP5, ATXN1L, MLEC, NACC1, ISY1-RAB43, PACSIN2, UBA1, CABIN1, TAF15, FBH1, PCNX3, AP3D1, MOGS, DDX42, DDX17, STRN4, SF1, LMNB1, RAVER1, GTF2I, CAPN1, CCAR2, PBX2,
TKT, SEC61A1, MAN1B1, ZDHHC5, FLII, SART1, SEC24C, LMNB2, SNRNP70, ILF3, CLUH, SRRM2, FAM120A, RIC8A, GATAD2A, SMARCD1, SCAF1, ANKRD52, TRAF7, EXOC7, SEC16A, SBNO2, CARM1, FLNA, POM121

Set: Acrospiroma
